Organism: Homo sapiens
Source: Harmonizome dataset GO Cellular Component Annotations 2025
Set type: cellular component
Association: gene-cellular component associations from curated gene annotations
Measurement: association by literature curation

Genes (27):
ATP2C1, GOLGA2, GOLGA6A, GOLGA6B, GOLGA6C, GOLGA6D, GOLGA8A, GOLGA8B, GOLGA8H, GOLGA8J, GOLGA8K, GOLGA8M, GOLGA8N, GOLGA8O, GOLGA8Q, GOLGA8R, GOLGA8S, GOLGA8T, GPHRA, NSG2, RAB21, SLC30A5, SLC30A7, ST3GAL1, TMEM115,
TMEM87A, TMEM87B

Gene set: Golgi cisterna membrane
The lipid bilayer surrounding any of the thin, flattened compartments that form the central portion of the Golgi complex. (Gene Ontology, GO_0032580)
Link: http://amigo.geneontology.org/amigo/term/GO:0032580
